# positive regulation of mitochondrial calcium ion concentration

Organism: Homo sapiens
Source: Gene Ontology annotations
Aspect: biological process
Evidence codes: IBA biological aspect of ancestor; IDA direct assay; IEA electronic annotation; IMP mutant phenotype

Any process that increases the concentration of calcium ions in mitochondria.

Genes annotated directly (9):
- MICU1 (mitochondrial calcium uptake 1): involved in, IDA PMID:24560927; IMP PMID:26975899
- MCU (mitochondrial calcium uniporter): involved in, IMP PMID:21685886; IDA PMID:21685888; IMP PMID:23755363; IDA PMID:24560927; 1 more
- TGM2 (transglutaminase 2): involved in, IMP PMID:24349085; IEA
- MCUR1 (mitochondrial calcium uniporter regulator 1): involved in, IMP PMID:23178883; IMP PMID:26445506; IMP PMID:27184846; IBA
- SLC25A23 (solute carrier family 25 member 23): involved in, IMP PMID:26975899
- ATP2A1 (ATPase sarcoplasmic/endoplasmic reticulum Ca2+ transporting 1): involved in, IMP PMID:19061639
- RAP1GDS1 (Rap1 GTPase-GDP dissociation stimulator 1): involved in, IMP PMID:24349085
- MICU2 (mitochondrial calcium uptake 2): involved in, IEA
- BNIP3 (BCL2 interacting protein 3): involved in, IEA

Identifier: GO:0051561
Synonyms: elevation of calcium ion concentration in mitochondria; elevation of calcium ion concentration in mitochondrion; elevation of mitochondrial calcium ion concentration; mitochondrial calcium ion concentration elevation
Parent terms: is a mitochondrial calcium ion homeostasis
